Organism: Mus musculus
Source: Enrichr library MGI Mammalian Phenotype 2017
Set type: genes associated with a phenotype

Genes (46):
Aldh1a2, Ate1, Ccp110, Chrd, Cited2, Dock1, Dvl2, Dvl3, Ece1, Flna, Foxp1, Fuz, Hoxa3, Ift140, Ift88, Jun, Lama5, Tbx1, Lrp1, Lrp2, Ltbp1, Mecom, Mrtfb, Ndst1, Nf1,
Nrp1, Ntf3, Nxn, Parva, Pax3, Pcsk5, Pcsk6, Plxnd1, Pnn, Qsox1, Rdh10, Rxra, Sema3c, Sox11, Sox4, Ssr1, Tab1, Tfap2a, Vegfa, Wdpcp, Wnt5a

Gene set: MP:0002633 persistent truncus arteriosis
